Gene signatures from one study
Organism: Homo sapiens
Source: MSigDB 2026.2.Hs, chemical and genetic perturbations
Publication: Lee JW et al., PMID 41162968

This study conducted a machine learning-based survival analysis on the Cancer Genome Atlas Breast Cancer (TCGA-BRCA) cohort, the authors identified a novel gene signature for a robust polygenic risk score (PRS) model. Feature selection involving univariate Cox and LASSO Cox regression constructed a 107-gene PRS model after LASSO Cox regression but before forward stepwise selection. These specific genes exhibit negative multivariate Cox coefficients.

LEE_BRCAGENIE_PRS_NEG
Genes from the 107-gene BRCAGenie PRS model (without forward stepwise selection) with negative multivariate Cox coefficients; identified via hypothesis-free machine learning of the TCGA-BRCA cohort. Source: 12967_2025_7100_MOESM1_ESM.xlsx, Table S4. Genes with a Negative Multivariate Cox Coefficient..
48 genes: APOBEC3F, ARL11, ASTN2, BEX5, C9orf78, CA2, CASP9, CBR1, CDA, CHRD, COX18, CREB5, CYP4F11, CYP4Z1, ERP27, FIBCD1, FRK, GREB1L, ITGAX, JAK1, KIAA1191, LYPD5, MATK, MMP7, MT1F, MTA2, NFKBIA, NPEPPS, NT5DC3, NUMBL, PABPC1, PCYT2, PPP2R1A, PROM2, PSME2, PTGES3, RNF152, RPS29, RPS6KB1, SDC3, SLC16A13, STXBP5, SYTL5, TANK, TMEM14B, TSLIG3B, XG, ZNF326

LEE_BRCAGENIE_PRS_POS
Genes from the 107-gene BRCAGenie PRS model (without forward stepwise selection) with positive multivariate Cox coefficients; identified via hypothesis-free machine learning of the TCGA-BRCA cohort. This study conducted a machine learning-based survival analysis on the Cancer Genome Atlas Breast Cancer (TCGA-BRCA) cohort, the authors identified a novel gene signature for a robust polygenic risk score (PRS) model. Feature selection involving univariate Cox and LASSO Cox regression constructed a 107-gene PRS model after LASSO Cox regression but before forward stepwise selection. These specific genes exhibit positive multivariate Cox coefficients. Source: 12967_2025_7100_MOESM1_ESM.xlsx, Table S4. Genes with a Positive Multivariate Cox Coefficient..
58 genes: ACY3, AIMP1, ALX4, ASS1, ATP6V1E1, BAALC, BCHE, BDH1, C6, C8G, CA3, CATSPER3, CCDC92, CCR7, CD163L1, CEACAM5, CPO, CYTL1, DAB2, EDA2R, EXOC1, FADS3, FEZ1, FGF2, GADD45A, GBGT1, HOTAIR, KDELR1, LRRC57, LRRC8A, MCTS1, MED17, MORF4L2, MXI1, NEFH, NT5E, NUP62CL, PAK6, PDGFD, PFKL, PGK1, PPA2, PPFIA3, PPFIBP2, PXDNL, RABGAP1, RNF135, SCG2, SLC13A2, SURF6, TBX2, TINAGL1, TMCO1, TMEM41A, TRPM2, TUBD1, UNC50, ZNF835
